WDR86 (Homo sapiens): relations recorded in curated interaction databases

WDR86 interacts with ANKRD40 (BioGRID) [PMID 33961781]; CCT2 (IntAct/BioGRID) [PMID 28514442, 33961781]; CCT3 (IntAct/BioGRID) [PMID 28514442, 33961781]; CCT4 (IntAct/BioGRID) [PMID 28514442, 33961781]; CCT5 (IntAct/BioGRID) [PMID 28514442, 33961781]; CCT6A (IntAct/BioGRID) [PMID 28514442, 33961781]; CCT6B (IntAct/BioGRID) [PMID 28514442, 33961781]; CCT7 (IntAct/BioGRID) [PMID 28514442, 33961781]; CCT8 (BioGRID) [PMID 33961781]; HSPA2 (BioGRID) [PMID 33961781]; HSPA8 (BioGRID) [PMID 33961781]; HSPD1 (BioGRID) [PMID 33961781]; IPCEF1 (IntAct/BioGRID) [PMID 28514442, 33961781]; NR3C1 (BioGRID) [PMID 31182584]; PDCL (IntAct/BioGRID) [PMID 28514442, 33961781]; PDCL3 (BioGRID) [PMID 33961781]; PDRG1 (BioGRID) [PMID 33961781]; PFDN1 (BioGRID) [PMID 33961781]; PFDN4 (IntAct/BioGRID) [PMID 28514442]; PPP2CA (IntAct/BioGRID) [PMID 28514442]; PRAME (BioGRID) [PMID 33961781]; PSME3 (BioGRID) [PMID 33961781]; TCP1 (IntAct/BioGRID) [PMID 28514442, 33961781]; TUBB8 (BioGRID) [PMID 33961781]; TXNDC9 (IntAct/BioGRID) [PMID 28514442, 33961781].